Organism: Danio rerio
Source: Gene Ontology annotations
Aspect: molecular function
Evidence codes: IEA electronic annotation

Genes annotated directly: enables, IEA (7):
- gaa2 (alpha glucosidase 2)
- ganc (glucosidase alpha, neutral C)
- si (sucrase-isomaltase)
- ganaba (glucosidase II alpha subunit a)
- gaa (alpha glucosidase)
- sap130a (Sin3A associated protein 130 a)
- sap130b (Sin3A associated protein 130b)

GO term: glucan 1,4-alpha-glucosidase activity
Catalysis of the hydrolysis of terminal (1->4)-linked alpha-D-glucose residues successively from non-reducing ends of the chains with release of beta-D-glucose.
Identifier: GO:0004339
Synonyms: glucoamylase activity
Parent terms: is a alpha-glucosidase activity
